Organism: Bos taurus
Source: Gene Ontology annotations
Aspect: biological process
Evidence codes: IEA electronic annotation

Genes annotated directly (2):
- EDN1 (endothelin 1): involved in, IEA
- EDNRA (endothelin receptor type A): involved in, IEA

GO term: cardiac neural crest cell migration involved in outflow tract morphogenesis
The orderly movement of a neural crest cell from one site to another that will contribute to the morphogenesis of the outflow tract.
Identifier: GO:0003253
Parent terms: is a neural crest cell migration; is a cell migration involved in heart development; part of cardiac neural crest cell development involved in outflow tract morphogenesis
